EIF4G2
Homo sapiens, miEAA, NPInter mature

microRNAs (336):
hsa-miR-1-3p, hsa-miR-101-3p, hsa-miR-103a-2-5p, hsa-miR-105-3p, hsa-miR-106a-3p, hsa-miR-106b-3p, hsa-miR-107, hsa-miR-10a-3p, hsa-miR-1193, hsa-miR-1224-3p, hsa-miR-1226-3p, hsa-miR-1228-3p, hsa-miR-1229-3p, hsa-miR-1237-3p, hsa-miR-1246, hsa-miR-1251-5p, hsa-miR-1252-5p, hsa-miR-1256, hsa-miR-1261, hsa-miR-1266-5p, hsa-miR-1268a, hsa-miR-1273c, hsa-miR-1277-3p, hsa-miR-1279, hsa-miR-1283,
hsa-miR-1285-3p, hsa-miR-1288-3p, hsa-miR-129-2-3p, hsa-miR-129-5p, hsa-miR-1297, hsa-miR-1305, hsa-miR-1306-3p, hsa-miR-130a-3p, hsa-miR-130b-3p, hsa-miR-132-3p, hsa-miR-1323, hsa-miR-136-3p, hsa-miR-137-3p, hsa-miR-138-2-3p, hsa-miR-139-3p, hsa-miR-140-3p, hsa-miR-141-3p, hsa-miR-142-3p, hsa-miR-143-3p, hsa-miR-144-3p, hsa-miR-146a-3p, hsa-miR-146b-5p, hsa-miR-148a-3p, hsa-miR-148b-3p, hsa-miR-149-3p,
hsa-miR-151a-3p, hsa-miR-151b, hsa-miR-152-3p, hsa-miR-154-3p, hsa-miR-155-3p, hsa-miR-15a-3p, hsa-miR-15b-3p, hsa-miR-16-1-3p, hsa-miR-16-2-3p, hsa-miR-17-3p, hsa-miR-181b-3p, hsa-miR-181c-3p, hsa-miR-184, hsa-miR-185-3p, hsa-miR-186-3p, hsa-miR-187-3p, hsa-miR-188-3p, hsa-miR-18a-3p, hsa-miR-18b-5p, hsa-miR-1911-3p, hsa-miR-1915-3p, hsa-miR-192-3p, hsa-miR-193a-3p, hsa-miR-193b-3p, hsa-miR-194-3p,
hsa-miR-194-5p, hsa-miR-195-3p, hsa-miR-196a-3p, hsa-miR-196b-3p, hsa-miR-197-3p, hsa-miR-1972, hsa-miR-199a-5p, hsa-miR-199b-3p, hsa-miR-199b-5p, hsa-miR-19a-3p, hsa-miR-19b-1-5p, hsa-miR-200a-5p, hsa-miR-200b-3p, hsa-miR-200c-3p, hsa-miR-202-3p, hsa-miR-205-3p, hsa-miR-206, hsa-miR-208a-3p, hsa-miR-208b-3p, hsa-miR-20a-3p, hsa-miR-20b-3p, hsa-miR-21-3p, hsa-miR-2113, hsa-miR-212-5p, hsa-miR-215-5p,
hsa-miR-216a-3p, hsa-miR-216b-5p, hsa-miR-219a-5p, hsa-miR-223-3p, hsa-miR-224-3p, hsa-miR-2276-3p, hsa-miR-2277-3p, hsa-miR-25-3p, hsa-miR-26a-1-3p, hsa-miR-26a-2-3p, hsa-miR-26b-3p, hsa-miR-28-3p, hsa-miR-2909, hsa-miR-298, hsa-miR-299-3p, hsa-miR-301a-3p, hsa-miR-301b-3p, hsa-miR-302a-3p, hsa-miR-302b-3p, hsa-miR-3065-3p, hsa-miR-30a-3p, hsa-miR-30b-3p, hsa-miR-30c-1-3p, hsa-miR-30d-3p, hsa-miR-30e-3p,
hsa-miR-3120-3p, hsa-miR-3126-3p, hsa-miR-3127-5p, hsa-miR-3128, hsa-miR-3129-5p, hsa-miR-3132, hsa-miR-3133, hsa-miR-3134, hsa-miR-3136-5p, hsa-miR-3137, hsa-miR-3139, hsa-miR-3143, hsa-miR-3144-3p, hsa-miR-3145-3p, hsa-miR-3146, hsa-miR-3152-3p, hsa-miR-3155a, hsa-miR-3161, hsa-miR-3163, hsa-miR-3164, hsa-miR-3173-3p, hsa-miR-3182, hsa-miR-3184-3p, hsa-miR-3190-5p, hsa-miR-32-3p,
hsa-miR-3201, hsa-miR-323a-3p, hsa-miR-323b-3p, hsa-miR-331-3p, hsa-miR-335-3p, hsa-miR-338-3p, hsa-miR-33a-3p, hsa-miR-33b-3p, hsa-miR-340-3p, hsa-miR-340-5p, hsa-miR-34a-3p, hsa-miR-34c-3p, hsa-miR-3529-5p, hsa-miR-361-3p, hsa-miR-362-5p, hsa-miR-363-3p, hsa-miR-363-5p, hsa-miR-365a-3p, hsa-miR-365b-3p, hsa-miR-367-3p, hsa-miR-369-3p, hsa-miR-370-3p, hsa-miR-371a-3p, hsa-miR-373-3p, hsa-miR-374a-3p,
hsa-miR-374b-3p, hsa-miR-376a-3p, hsa-miR-376b-3p, hsa-miR-376c-3p, hsa-miR-377-3p, hsa-miR-379-3p, hsa-miR-382-5p, hsa-miR-383-5p, hsa-miR-410-3p, hsa-miR-411-3p, hsa-miR-423-5p, hsa-miR-424-3p, hsa-miR-424-5p, hsa-miR-4253, hsa-miR-4257, hsa-miR-4261, hsa-miR-4262, hsa-miR-4263, hsa-miR-4266, hsa-miR-4269, hsa-miR-4275, hsa-miR-4276, hsa-miR-4289, hsa-miR-429, hsa-miR-4295,
hsa-miR-4302, hsa-miR-4303, hsa-miR-4304, hsa-miR-4306, hsa-miR-4307, hsa-miR-431-5p, hsa-miR-4325, hsa-miR-4328, hsa-miR-4458, hsa-miR-4465, hsa-miR-449a, hsa-miR-449b-3p, hsa-miR-4500, hsa-miR-450a-1-3p, hsa-miR-450b-3p, hsa-miR-454-3p, hsa-miR-4644, hsa-miR-483-3p, hsa-miR-484, hsa-miR-485-3p, hsa-miR-487a-3p, hsa-miR-490-3p, hsa-miR-491-3p, hsa-miR-493-3p, hsa-miR-493-5p,
hsa-miR-494-3p, hsa-miR-496, hsa-miR-497-3p, hsa-miR-499a-3p, hsa-miR-500b-5p, hsa-miR-502-3p, hsa-miR-506-3p, hsa-miR-508-3p, hsa-miR-513a-3p, hsa-miR-513c-5p, hsa-miR-514b-3p, hsa-miR-515-3p, hsa-miR-518a-3p, hsa-miR-518d-3p, hsa-miR-518e-3p, hsa-miR-518f-3p, hsa-miR-519a-3p, hsa-miR-519b-3p, hsa-miR-519c-3p, hsa-miR-519d-3p, hsa-miR-519e-3p, hsa-miR-520c-3p, hsa-miR-520d-3p, hsa-miR-520f-3p, hsa-miR-520g-3p,
hsa-miR-520h, hsa-miR-522-3p, hsa-miR-523-3p, hsa-miR-524-3p, hsa-miR-526a-5p, hsa-miR-526b-3p, hsa-miR-527, hsa-miR-532-3p, hsa-miR-541-3p, hsa-miR-543, hsa-miR-544a, hsa-miR-545-3p, hsa-miR-548a-3p, hsa-miR-548a-5p, hsa-miR-548b-3p, hsa-miR-548c-3p, hsa-miR-548d-3p, hsa-miR-548e-3p, hsa-miR-548f-3p, hsa-miR-548h-5p, hsa-miR-548i, hsa-miR-548j-5p, hsa-miR-548l, hsa-miR-548o-3p, hsa-miR-548p,
hsa-miR-548t-5p, hsa-miR-548u, hsa-miR-548v, hsa-miR-548w, hsa-miR-548x-3p, hsa-miR-549a-3p, hsa-miR-551b-3p, hsa-miR-556-3p, hsa-miR-559, hsa-miR-5590-3p, hsa-miR-562, hsa-miR-568, hsa-miR-570-3p, hsa-miR-576-3p, hsa-miR-577, hsa-miR-580-3p, hsa-miR-581, hsa-miR-582-3p, hsa-miR-586, hsa-miR-590-3p, hsa-miR-591, hsa-miR-593-3p, hsa-miR-600, hsa-miR-607, hsa-miR-613,
hsa-miR-616-3p, hsa-miR-621, hsa-miR-625-3p, hsa-miR-630, hsa-miR-633, hsa-miR-636, hsa-miR-641, hsa-miR-644a, hsa-miR-649, hsa-miR-656-3p, hsa-miR-660-5p, hsa-miR-668-3p, hsa-miR-670-5p, hsa-miR-6893-3p, hsa-miR-7-2-3p, hsa-miR-708-3p, hsa-miR-7153-5p, hsa-miR-744-3p, hsa-miR-758-3p, hsa-miR-760, hsa-miR-767-3p, hsa-miR-802, hsa-miR-874-3p, hsa-miR-877-3p, hsa-miR-885-3p,
hsa-miR-888-3p, hsa-miR-891a-5p, hsa-miR-892b, hsa-miR-9-3p, hsa-miR-9-5p, hsa-miR-92a-1-5p, hsa-miR-92b-3p, hsa-miR-93-3p, hsa-miR-936, hsa-miR-96-3p, hsa-miR-98-5p
